# THAP5 (THAP domain containing 5)

Organism: Homo sapiens
Source: ChEA3, Enrichr query co-occurrence library
Content: the 300 genes that most often appear with the factor in gene lists submitted for enrichment analysis

Co-occurring genes (295):
NCOA3, PNPLA8, LCOR, DNAJB9, TMEM106B, EGR1, ETNK1, ZBTB41, OSBPL8, SPOPL, MBNL1, TMED5, CREBRF, LYSMD3, QKI, ZNF292, PIGU, CPEB4, TBL1XR1, HSPA13, PCMTD1, POT1, CDK6, REEP3, DNAJB4,
ANKRD12, G2E3, PDPK1, SLC38A2, CISD2, EEA1, ZNF148, SNX13, BCAP29, IL6ST, PTEN, HNRNPU, MDM2, DNAJB14, C1GALT1, ZNF770, NEK7, UBE2W, EDEM3, HIPK3, LNPK, SKIL, PPP1CB, FNIP1, RICTOR,
FOXN2, NR1D2, SRCAP, RNF138, BHLHE40, PPM1A, AKAP9, CLOCK, VPS13C, LARP4, SP3, NFAT5, ARRDC3, CREB1, HBP1, SERPINB8, CCNT2, MANEA, JMJD1C, ZBTB6, COPS2, TMTC3, MED13, TNPO1, FEM1C,
SCOC, RAB8B, CCPG1, ZNF644, RAB21, MIER3, CTDSP2, GDNF, FZD9, HOOK3, SUCO, RRM2B, PTAR1, PHIP, STRN3, KLHL24, TMX3, MATR3, UFL1, FBXL3, RAB11FIP2, DPY19L4, SLC4A7, MBNL2, PHF20L1,
TMED7, BBS10, ACSL3, XRN1, BCLAF1, WASHC4, ARL5B, USP1, PHTF2, KRCC1, CHD9, LIG4, CD164, DNAJC3, TCF7L2, TASOR, ZNF92, TRMT1L, SLFN5, GABPA, SAMTOR, GOLT1B, BET1, SENP6, ZNF451,
DMTF1, TENT4A, GLS2, NAPEPLD, KDM7A, ERBIN, INTS6, SOCS6, DDR2, RAB33B, DCUN1D4, TBC1D15, GNPDA1, BRWD1, ZNF680, TRIM23, DMXL1, SIKE1, TIA1, TCF12, UBLCP1, ARID4B, OXR1, ACAP2, LRRC58,
CHD1, ERGIC2, STAG2, TMEM167A, TM9SF3, PRNP, MAN1A2, ROCK2, EXOC5, ZFAND5, SHOC2, DST, BMPR2, TANK, CTDSPL2, ING3, ZNF260, PTPN18, CETN3, PREPL, SMC5, ZBTB44, UHMK1, PKN2, ATP11B,
HOOK1, TMEM209, CEP57, IFRD1, BROX, ITM2C, ZMAT3, INSIG1, ARID5B, AFF4, TTC33, TWF1, MORC3, ZNF652, ZNF654, LRIF1, SLC7A11, SNX16, DCUN1D1, KRIT1, SPCS3, DDIT4, SSR1, ATP13A3, PCNP,
ZNF302, HHAT, SLC35A3, SMC2, ZDHHC21, MIER1, CLIC4, FAM3C, CBX3, RDX, SIRT1, OSTM1, PIK3R1, APC, NR3C1, STK17B, YOD1, STAM2, LIN7C, TRPM7, FAR1, PCDHB16, APPBP2, SEL1L, COLEC11,
TAX1BP1, XIAP, ATRX, AURKB, PPP4R3B, GTF2A1, GPR180, TOR1AIP2, CAMK2D, THAP6, CMTR2, RORA, PHACTR2, VPS54, ARHGAP5, DICER1, SMCHD1, ATF3, BAZ2B, TLK1, REV3L, BPTF, ARID4A, SGPP1, SSBP2,
BBX, PJA2, RAB18, ZNF518A, SAMD9, PPIP5K2, POLR1B, ZBTB10, PSIP1, SMARCAD1, NF1, SMAD5, GMFB, GXYLT1, MAP3K2, SLC25A46, ATOSA, NPAT, DPYSL2, GOPC, GNA13, AHR, LMBRD2, DCP2, CEP120,
RB1CC1, STAT1, QSER1, PRELID3B, CASD1, NUCB2, PMEPA1, GPBP1, ALCAM, ZBTB11, U2SURP, CD46, EPRS1, NCKAP1, GOLM2, SMC4, RSBN1, CHEK2, KMT2E, UBN2
